Organism: Drosophila melanogaster
Source: Gene Ontology annotations
Aspect: biological process
Evidence codes: IBA biological aspect of ancestor; IEA electronic annotation; IMP mutant phenotype

Genes annotated directly (10):
- Klp64D (Kinesin-like protein at 64D): involved in, IMP PMID:21145742
- nudE (nudE): involved in, IMP PMID:25908857
- Apc2 (Adenomatous polyposis coli 2): involved in, IMP PMID:21145742
- Eb1 (Eb1): involved in, IMP PMID:21145742
- pk (prickle): involved in, IMP PMID:25024231
- Khc (Kinesin heavy chain): involved in, IEA
- Apc (APC-like): involved in, IMP PMID:21145742
- msps (mini spindles): involved in, IEA; IBA
- Klp68D (Kinesin-like protein at 68D): involved in, IMP PMID:21145742
- Kap3 (Kinesin associated protein 3): involved in, IMP PMID:21145742

Further genes annotated to more specific terms (30):
- spn-F (spn-F)
- capt (capulet)
- mael (maelstrom)
- chb (chromosome bows)
- grk (gurken)
- sqd (squid)
- heph (hephaestus)
- jvl (javelin-like)
- osk (oskar)
- 14-3-3epsilon (14-3-3epsilon)
- Lkb1 (Lkb1 kinase)
- BicD (Bicaudal D)
- Chc (Clathrin heavy chain)
- sktl (skittles)
- Rbsn-5 (Rabenosyn-5)
- l(2)gl (lethal (2) giant larvae)
- par-1 (par-1)
- mago (mago nashi)
- baz (bazooka)
- cnc (cap-n-collar)
- Pka-R1 (Protein kinase, cAMP-dependent, regulatory subunit type 1)
- DCTN2-p50 (Dynactin 2, p50 subunit)
- Elp6 (Elongator complex protein 6)
- egh (egghead)
- 14-3-3zeta (14-3-3zeta)
- Rab11 (Rab11)
- Pka-C1 (Protein kinase, cAMP-dependent, catalytic subunit 1)
- Rab6 (Rab6)
- egl (egalitarian)
- btz (barentsz)

GO term: establishment or maintenance of microtubule cytoskeleton polarity
Any cellular process that results in the specification, formation or maintenance of polarized microtubule-based cytoskeletal structures.
Identifier: GO:0030951
Parent terms: is a microtubule cytoskeleton organization; is a establishment or maintenance of cytoskeleton polarity
Child terms with annotated genes: oocyte microtubule cytoskeleton organization (32)
